microRNA set: GS1-393G12.12
Species: Homo sapiens
Database: miEAA, NPInter mature

microRNAs (4):
- hsa-miR-106a-3p
- hsa-miR-10a-3p
- hsa-miR-10b-3p
- hsa-miR-214-5p
